glucuronosyl-N-acetylgalactosaminyl-proteoglycan 4-beta-N-acetylgalactosaminyltransferase activity
Gallus gallus, Gene Ontology annotations

Catalysis of the reaction: D-glucuronyl-N-acetyl-1,3-beta-D-galactosaminylproteoglycan + UDP-N-acetylgalactosamine = N-acetyl-D-galactosaminyl-1,4-beta-D-glucuronyl-N-acetyl-1,3-beta-D-galactosaminylproteoglycan + UDP.

Identifier: GO:0047238
Synonyms: glucuronyl-N-acetylgalactosaminylproteoglycan 4-beta-N-acetylgalactosaminyltransferase activity; glucuronyl-N-acetylgalactosaminylproteoglycan beta-1,4-N-acetylgalactosaminyltransferase activity; N-acetylgalactosaminyltransferase II activity
Parent terms: is a acetylgalactosaminyltransferase activity
Aspect: molecular function
Evidence codes: IBA biological aspect of ancestor; IEA electronic annotation

Genes annotated directly: enables, IBA; IEA (4):
- CHSY3 (chondroitin sulfate synthase 3)
- CHSY1 (chondroitin sulfate synthase 1)
- CSGALNACT2 (chondroitin sulfate N-acetylgalactosaminyltransferase 2)
- CSGALNACT1 (chondroitin sulfate N-acetylgalactosaminyltransferase 1)

Shown not to apply (2):
- CHPF2 (chondroitin polymerizing factor 2): enables, IBA
- CHPF (chondroitin polymerizing factor): enables, IBA
